Organism: Homo sapiens
Source: Enrichr library Rare Diseases GeneRIF Gene Lists
Set type: genes associated with a disease
Resource: https://www.ncbi.nlm.nih.gov/gene/about-generif

Genes (9):
CD82, BRAF, F12, CDKN1A, KISS1, GLI3, ELN, STAT3, MID1

Gene set: Larynx atresia
